Organism: Caenorhabditis elegans
Source: Alliance of Genome Resources disease annotations
Evidence codes: IEA electronic annotation

Associated genes (2):
- F47B8.10 (Major facilitator superfamily (MFS) profile domain-containing protein): implicated via orthology, IEA based on SLC37A4 (Hsa)
- C42C1.19 (MFS domain-containing protein;Major facilitator superfamily (MFS) profile domain-containing protein): implicated via orthology, IEA based on SLC37A4 (Hsa)

Disease: congenital disorder of glycosylation type IIw
A congenital disorder of glycosylation type II that is characterized by liver dysfunction, coagulation deficiencies, and profound abnormalities in N-glycosylation of serum specific proteins and that has material basis in heterozygous mutation in the G6PT1 gene (SLC37A4), which encodes glucose-6-phosphate translocase, on chromosome 11q23.
Identifier: DOID:0051051
Synonyms: CDG2W
Parent terms: is a congenital disorder of glycosylation type II; is a autosomal dominant disease
